maturity-onset diabetes of the young
Mus musculus, Alliance of Genome Resources disease annotations

A diabetes mellitus that has material basis in autosomal dominant inheritance of mutations in the MODY genes impacting beta-cell function, typically occurring before 25 years of age and caused by primary insulin secretion defects.

Identifier: DOID:0050524
Synonyms: Mason-type diabetes; maturity-onset diabetes mellitus in young; MODY
Parent terms: is a autosomal dominant disease; is a diabetes mellitus
Child terms with annotated genes: Fanconi renotubular syndrome 4 (1); maturity-onset diabetes of the young type 1 (2); maturity-onset diabetes of the young type 2 (1); renal cysts and diabetes syndrome (1); maturity-onset diabetes of the young type 3 (1); maturity-onset diabetes of the young type 4 (1); maturity-onset diabetes of the young type 6 (1); maturity-onset diabetes of the young type 8 (1); maturity-onset diabetes of the young type 7 (1); maturity-onset diabetes of the young type 9 (1); maturity-onset diabetes of the young type 10 (2); maturity-onset diabetes of the young type 11 (1); maturity-onset diabetes of the young type 13 (1); maturity-onset diabetes of the young type 14 (1)
Evidence codes: IEA electronic annotation; TAS traceable author statement

Associated genes (9):
- Hnf4a (hepatic nuclear factor 4, alpha): implicated via orthology, IEA based on Hnf4 (Dme)
- Pdx1 (pancreatic and duodenal homeobox 1): implicated, TAS (Pdx1<tm1Ted>) PMID:12697734; TAS (Pdx1<tm1Ted>) PMID:9637677
- Ins2 (insulin II): implicated, TAS (Ins2<Akita>) PMID:9133560; TAS (Ins2<Akita>) PMID:15914643
- Hnf4g (hepatocyte nuclear factor 4, gamma): implicated via orthology, IEA based on Hnf4 (Dme)
- Mafa (MAF bZIP transcription factor A): implicated, TAS (Mafa<tm1Staka>) PMID:15923615
- Abcc8 (ATP-binding cassette, sub-family C member 8): implicated via orthology, IEA based on ABCC8 (Hsa)
- Tgm2 (transglutaminase 2, C polypeptide): implicated, TAS (Tgm2<tm1Gml>) PMID:11883932; TAS (Tgm2<tm1Gml>) PMID:12205028; TAS (Tgm2<tm1Gml>) PMID:12651621
- Gck (glucokinase): implicated via orthology, IEA based on GLK1 (Sce)
- Hnf1a (HNF1 homeobox A): implicated via orthology, IEA based on HNF1A (Hsa)

Further genes annotated to more specific terms (9):
Appl1 Blk Cel Hnf1b Ins1 Kcnj11 Klf11 Neurod1 Pax4
